Disease: Barth syndrome
Species: Homo sapiens
Database: Alliance of Genome Resources disease annotations
Description: A 3-methylglutaconic aciduria that is characterized by dilated cardiomyopathy with endocardial fibroelastosis, a predominantly proximal skeletal myopathy, growth retardation, neutropenia, and organic aciduria, particularly excess of 3-methylglutaconic acid and that has material basis in mutation in the tafazzin gene on chromosome Xq28.
Identifier: DOID:0050476
Synonyms: 3 methylglutaconicaciduria type 2; 3-methylglutaconic aciduria type 2; 3-Methylglutaconicaciduria Type II; 3-methylglutaconic aciduria type II; BTHS; cardioskeletal myopathy-neutropenia syndrome
Parent terms: is a 3-methylglutaconic aciduria; is a X-linked recessive disease; is a congenital heart disease; is a syndrome; is a lipid metabolism disorder; is a Multiple Abnormalities
Evidence codes: IAGP association of genotype and phenotype; IEA electronic annotation

Associated genes (5):
- FKBP1A (FKBP prolyl isomerase 1A): implicated via orthology, IEA based on Fkbp1a (Mmu)
- FKBP1C (FKBP prolyl isomerase family member 1C): implicated via orthology, IEA based on Fkbp1a (Mmu)
- MRS2 (magnesium transporter MRS2): implicated via orthology, IEA based on MRS2 (Sce)
- MEST (mesoderm specific transcript): implicated via orthology, IEA based on Mest (Mmu)
- TAFAZZIN (tafazzin, phospholipid-lysophospholipid transacylase): implicated via orthology, IEA based on TAZ1 (Sce), Tafazzin (Mmu), Taz (Dme), tafazzin (Dre) | implicated, IAGP
